Organism: Canis lupus familiaris
Source: Gene Ontology annotations
Aspect: biological process
Evidence codes: IEA electronic annotation

Genes annotated directly (1):
- SYT11 (synaptotagmin 11): involved in, IEA

GO term: negative regulation of dopamine secretion
Any process that stops, prevents, or reduces the frequency, rate or extent of the regulated release of dopamine.
Identifier: GO:0033602
Synonyms: down regulation of dopamine secretion; down-regulation of dopamine secretion; downregulation of dopamine secretion
Parent terms: is a regulation of dopamine secretion; is a negative regulation of catecholamine secretion
Regulates: negatively regulates dopamine secretion
